# cytochrome-c oxidase activity (GO:0004129)

Organism: Homo sapiens
Source: miEAA, GO Annotations indirect mature

microRNAs (298):
hsa-let-7a-5p, hsa-let-7b-5p, hsa-let-7c-5p, hsa-let-7d-5p, hsa-let-7e-5p, hsa-let-7f-5p, hsa-let-7g-5p, hsa-let-7i-5p, hsa-miR-1-3p, hsa-miR-100-5p, hsa-miR-101-3p, hsa-miR-105-5p, hsa-miR-106a-5p, hsa-miR-106b-5p, hsa-miR-10a-5p, hsa-miR-1180-3p, hsa-miR-1207-3p, hsa-miR-1224-3p, hsa-miR-124-3p, hsa-miR-125b-5p, hsa-miR-1273h-3p, hsa-miR-1273h-5p, hsa-miR-1285-3p, hsa-miR-129-5p, hsa-miR-1301-3p,
hsa-miR-130b-5p, hsa-miR-134-5p, hsa-miR-1343-3p, hsa-miR-1343-5p, hsa-miR-135a-5p, hsa-miR-135b-5p, hsa-miR-137-3p, hsa-miR-139-3p, hsa-miR-141-3p, hsa-miR-143-3p, hsa-miR-143-5p, hsa-miR-146a-5p, hsa-miR-146b-5p, hsa-miR-149-3p, hsa-miR-149-5p, hsa-miR-150-5p, hsa-miR-153-3p, hsa-miR-1587, hsa-miR-16-5p, hsa-miR-17-5p, hsa-miR-186-5p, hsa-miR-18a-5p, hsa-miR-18b-5p, hsa-miR-1908-5p, hsa-miR-193b-3p,
hsa-miR-196a-3p, hsa-miR-196a-5p, hsa-miR-196b-5p, hsa-miR-199a-5p, hsa-miR-199b-5p, hsa-miR-200a-3p, hsa-miR-202-3p, hsa-miR-20a-5p, hsa-miR-20b-5p, hsa-miR-21-5p, hsa-miR-214-5p, hsa-miR-218-5p, hsa-miR-223-3p, hsa-miR-224-5p, hsa-miR-2392, hsa-miR-23b-3p, hsa-miR-24-3p, hsa-miR-26a-5p, hsa-miR-26b-3p, hsa-miR-26b-5p, hsa-miR-27a-5p, hsa-miR-28-3p, hsa-miR-296-3p, hsa-miR-298, hsa-miR-29a-3p,
hsa-miR-29b-3p, hsa-miR-29c-3p, hsa-miR-302a-3p, hsa-miR-302b-3p, hsa-miR-302b-5p, hsa-miR-302c-3p, hsa-miR-302d-3p, hsa-miR-302d-5p, hsa-miR-302e, hsa-miR-30b-3p, hsa-miR-30c-1-3p, hsa-miR-30c-2-3p, hsa-miR-3118, hsa-miR-3120-3p, hsa-miR-3125, hsa-miR-3146, hsa-miR-3160-3p, hsa-miR-3179, hsa-miR-3187-5p, hsa-miR-3202, hsa-miR-320a-3p, hsa-miR-320b, hsa-miR-320c, hsa-miR-324-3p, hsa-miR-324-5p,
hsa-miR-330-3p, hsa-miR-331-3p, hsa-miR-335-5p, hsa-miR-33b-3p, hsa-miR-3605-5p, hsa-miR-361-5p, hsa-miR-3620-5p, hsa-miR-3658, hsa-miR-3678-3p, hsa-miR-3689a-3p, hsa-miR-3689b-3p, hsa-miR-3689c, hsa-miR-3689d, hsa-miR-371a-3p, hsa-miR-371b-3p, hsa-miR-372-3p, hsa-miR-373-3p, hsa-miR-374b-3p, hsa-miR-377-5p, hsa-miR-378a-5p, hsa-miR-378g, hsa-miR-3913-3p, hsa-miR-3916, hsa-miR-3929, hsa-miR-3934-5p,
hsa-miR-423-5p, hsa-miR-425-5p, hsa-miR-4266, hsa-miR-4267, hsa-miR-4284, hsa-miR-4310, hsa-miR-4311, hsa-miR-433-3p, hsa-miR-4455, hsa-miR-4458, hsa-miR-4474-3p, hsa-miR-4478, hsa-miR-448, hsa-miR-4480, hsa-miR-4492, hsa-miR-4498, hsa-miR-4500, hsa-miR-4505, hsa-miR-4524a-5p, hsa-miR-4524b-5p, hsa-miR-4533, hsa-miR-455-3p, hsa-miR-4656, hsa-miR-4661-3p, hsa-miR-4675,
hsa-miR-4676-5p, hsa-miR-4685-5p, hsa-miR-4690-5p, hsa-miR-4695-5p, hsa-miR-4701-5p, hsa-miR-4707-5p, hsa-miR-4708-5p, hsa-miR-4710, hsa-miR-4717-3p, hsa-miR-4719, hsa-miR-4728-5p, hsa-miR-4731-5p, hsa-miR-4741, hsa-miR-4770, hsa-miR-4779, hsa-miR-4786-5p, hsa-miR-4793-3p, hsa-miR-484, hsa-miR-485-5p, hsa-miR-5001-5p, hsa-miR-5004-5p, hsa-miR-505-5p, hsa-miR-508-5p, hsa-miR-512-3p, hsa-miR-515-3p,
hsa-miR-5189-5p, hsa-miR-5197-3p, hsa-miR-519d-3p, hsa-miR-519e-3p, hsa-miR-520a-3p, hsa-miR-520b-3p, hsa-miR-520c-3p, hsa-miR-520d-3p, hsa-miR-520e-3p, hsa-miR-520g-3p, hsa-miR-520h, hsa-miR-526b-3p, hsa-miR-548aa, hsa-miR-548ap-3p, hsa-miR-548as-3p, hsa-miR-548at-3p, hsa-miR-548ay-3p, hsa-miR-548t-3p, hsa-miR-550a-5p, hsa-miR-552-3p, hsa-miR-5589-5p, hsa-miR-562, hsa-miR-5697, hsa-miR-575, hsa-miR-5787,
hsa-miR-592, hsa-miR-597-5p, hsa-miR-600, hsa-miR-6079, hsa-miR-6086, hsa-miR-6088, hsa-miR-6089, hsa-miR-609, hsa-miR-612, hsa-miR-6128, hsa-miR-6131, hsa-miR-6134, hsa-miR-615-3p, hsa-miR-6165, hsa-miR-619-5p, hsa-miR-621, hsa-miR-627-5p, hsa-miR-640, hsa-miR-6501-3p, hsa-miR-651-5p, hsa-miR-6510-5p, hsa-miR-6512-3p, hsa-miR-6514-3p, hsa-miR-6516-5p, hsa-miR-652-3p,
hsa-miR-661, hsa-miR-665, hsa-miR-6720-5p, hsa-miR-6742-3p, hsa-miR-6757-3p, hsa-miR-6771-3p, hsa-miR-6772-5p, hsa-miR-6776-5p, hsa-miR-6778-3p, hsa-miR-6779-5p, hsa-miR-6780a-5p, hsa-miR-6783-3p, hsa-miR-6785-5p, hsa-miR-6788-5p, hsa-miR-6799-5p, hsa-miR-6807-5p, hsa-miR-6811-3p, hsa-miR-6814-5p, hsa-miR-6825-5p, hsa-miR-6827-5p, hsa-miR-6829-5p, hsa-miR-6835-3p, hsa-miR-6837-5p, hsa-miR-6847-3p, hsa-miR-6847-5p,
hsa-miR-6849-3p, hsa-miR-6851-5p, hsa-miR-6852-5p, hsa-miR-6859-5p, hsa-miR-6860, hsa-miR-6864-5p, hsa-miR-6869-5p, hsa-miR-6880-5p, hsa-miR-6883-5p, hsa-miR-6884-5p, hsa-miR-6894-5p, hsa-miR-708-5p, hsa-miR-7106-5p, hsa-miR-7113-5p, hsa-miR-7151-3p, hsa-miR-7153-3p, hsa-miR-7154-3p, hsa-miR-7157-5p, hsa-miR-7160-5p, hsa-miR-744-5p, hsa-miR-7515, hsa-miR-760, hsa-miR-762, hsa-miR-766-3p, hsa-miR-767-5p,
hsa-miR-769-5p, hsa-miR-7703, hsa-miR-7847-3p, hsa-miR-7850-5p, hsa-miR-7853-5p, hsa-miR-7854-3p, hsa-miR-7855-5p, hsa-miR-7977, hsa-miR-802, hsa-miR-8055, hsa-miR-8081, hsa-miR-887-5p, hsa-miR-890, hsa-miR-924, hsa-miR-92a-3p, hsa-miR-92b-3p, hsa-miR-93-5p, hsa-miR-937-5p, hsa-miR-939-3p, hsa-miR-939-5p, hsa-miR-98-5p, hsa-miR-99a-5p, hsa-miR-99b-3p
